Organism: Caenorhabditis elegans
Source: Gene Ontology annotations
Aspect: biological process
Evidence codes: IBA biological aspect of ancestor

Genes annotated directly (1):
- ppm-1.A (Protein phosphatase ppm-1.A): involved in, IBA

GO term: negative regulation of stress-activated MAPK cascade
Any process that stops, prevents, or reduces the frequency, rate or extent of signal transduction mediated by the stress-activated MAPK cascade.
Identifier: GO:0032873
Synonyms: down regulation of stress-activated MAPK cascade; down-regulation of stress-activated MAPK cascade; downregulation of stress-activated MAPK cascade; negative regulation of p38 MAPK signaling; negative regulation of p38 MAPK signalling; negative regulation of stress-activated MAPK signaling pathway
Parent terms: is a regulation of stress-activated MAPK cascade; is a negative regulation of MAPK cascade; is a negative regulation of stress-activated protein kinase signaling cascade
Regulates: negatively regulates stress-activated MAPK cascade
